Organism: Pseudomonas aeruginosa PAO1
Source: Gene Ontology annotations
Aspect: molecular function
Evidence codes: IBA biological aspect of ancestor

Genes annotated directly (2):
- nrdG (class III (anaerobic) ribonucleoside-triphosphate reductase activating protein NrdG): enables, IBA
- PA2726: enables, IBA

GO term: glycyl-radical enzyme activating activity
Catalyzes the activation of an enzyme by generating an organic free radical on a glycine residue via a homolytic cleavage of S-adenosyl-L-methionine (SAM).
Identifier: GO:0043364
Parent terms: is a oxidoreductase activity
